Cell type: Differentiated cells, Cornea
Species: Homo sapiens
Database: singleCellBase
Subtypes: Terminally differentiated cells (TDCs); Post-mitotic cells (PMCs)
Papers: Single-cell transcriptomics identifies limbal stem cell population and cell types mapping its differentiation trajectory in limbal basal epithelium of Human cornea
Tissue: Cornea

Markers, PMID 33388438 (6):
GJA1, IVL, KRT12, KRT3, SPRR1B, SPRR2A

Markers, PMID 33388438 (6):
- SPRR2A (small proline rich protein 2A)
- GJA1 (gap junction protein alpha 1)
- KRT3 (keratin 3)
- KRT12 (keratin 12)
- IVL (involucrin)
- SPRR1B (small proline rich protein 1B)
